Structure: abdominal segment 8
Species: Drosophila melanogaster
Database: Alliance of Genome Resources curated wild-type expression
Description: Eighth most anterior segment of the abdomen.
Identifier: FBbt:00000029
Parent terms: is a terminal segment
Child terms with annotated genes: embryonic abdominal segment 8 (8); stigmatophore (283); larval abdominal segment 8 (32); adult abdominal segment 8 (4); abdominal segment 8 anterior compartment (1)
Further genes annotated only to more specific terms: 309

Genes expressed here (8):
- bs (blistered): (embryonic stage 14, RNA in situ) PMID:7600954; (embryonic stage 15, RNA in situ) PMID:7600954; 6 more
- ds (dachsous): (embryonic stage 16, in situ reporter) PMID:7601355
- ITP (Ion transport peptide): (prepupal stage P4(i), immunohistochemistry) PMID:18418898; (pharate adult stage P11, immunohistochemistry) PMID:18418898; 40 more
- jing (jing): (embryonic stage, in situ reporter) PMID:8104141
- lab (labial): (embryonic stage, RNA in situ) PMID:1360402
- tsh (teashirt): (embryonic stage 13, RNA in situ) PMID:1360402
- Wnt2 (Wnt oncogene analog 2): (embryonic stage 11, northern) PMID:1425336; (embryonic stage 10, northern) PMID:1425336
- y (yellow): (embryonic stage 16, protein expression) PMID:1465112
